autosomal recessive hypophosphatemic rickets
Xenopus tropicalis, Alliance of Genome Resources disease annotations

A rickets that has material basis in autosomal recessive inheritance mutation in the DMP1 gene and is characterized by hypophosphatemia, rickets and/or osteomalacia and slow growth.

Identifier: DOID:0050949
Synonyms: DMP1-RELATED CONDITION; recessive hypophosphatemic rickets
Parent terms: is a autosomal recessive disease; is a Familial Hypophosphatemic Rickets
Evidence codes: IEA electronic annotation

Associated genes (2):
- fgf23 (fibroblast growth factor 23, gene 1): implicated via orthology, IEA based on FGF23 (Hsa)
- fgf23.2 (fibroblast growth factor 23, gene 2): implicated via orthology, IEA based on FGF23 (Hsa)
